ethanolamine ammonia-lyase activity
Pseudomonas aeruginosa PAO1, Gene Ontology annotations

Catalysis of the reaction: ethanolamine = acetaldehyde + NH4+.

Identifier: GO:0008851
Parent terms: is a ammonia-lyase activity
Aspect: molecular function
Evidence codes: IEA electronic annotation

Genes annotated directly (2):
- eutB (ethanolamine ammonia-lyase large subunit): enables, IEA
- PA4025 (ethanolamine ammonia-lyase small subunit): enables, IEA
